Structure: germline precursor cell
Species: Caenorhabditis elegans
Database: Alliance of Genome Resources curated wild-type expression
Description: member of a set of two cells that generate exclusively sperm and ovum.
Identifier: WBbt:0006849
Parent terms: is a Cell
Child terms with annotated genes: Z3 (59); Z2 (59)

Genes expressed here (9):
- dao-5 (Nucleolar protein dao-5): (Nematoda Life Stage, immunohistochemistry) PMID:22768349
- xnd-1 (X chromosome NonDisjunction factor): (embryo Ce, in situ reporter) PMID:26395476
- erm-1 (Moesin/ezrin/radixin homolog 1): (fully-elongated embryo Ce, in situ reporter) PMID:32586975; (elongating embryo Ce, in situ reporter) PMID:32586975
- hmr-1 (Cadherin-related hmr-1): (Nematoda Life Stage, immunohistochemistry) PMID:22675206
- his-74 (Histone H3.3-like type 2): (all stages Ce, expression assay) PMID:29636369
- xpc-1 (XPC (Xeroderma Pigmentosum group C) DNA repair gene homolog): (L1 larva Ce, expression assay) PMID:31336098
- pgl-1 (Guanyl-specific ribonuclease pgl-1): (Nematoda Life Stage, immunohistochemistry) PMID:23685627
- cec-6 (Chromo domain-containing protein): (L1 larva Ce, expression assay) PMID:30185429
- mog-7 (GCF C-terminal domain-containing protein): (Nematoda Life Stage, expression assay) PMID:34663906

Further genes annotated to more specific terms (57):
act-1, ama-1, cdc-25.1, ced-7, cep-1, cgh-1, cpb-1, daf-18, gcna-1, gem-4, gld-1, gld-4, glh-1, glp-1, gpa-16, heri-1, hlh-2, hrde-2, hsp-90, htp-1, htp-3, ife-3, ima-2, inx-14, inx-21,
inx-22, inx-8, inx-9, klp-18, let-502, lin-26, lsl-1, mcm-4, mdf-1, mel-11, mes-2, mes-3, mes-4, mes-6, mip-1, mom-2, nos-1, nos-2, nos-3, pan-1, par-1, par-2, pcn-1, pie-1, rec-8,
set-2, spn-4, sun-1, tln-1, vab-1, vbh-1, wago-4
